Gene list: ATP binding (GO:0005524)
Species: Caenorhabditis elegans
Database: WormEnrichr library GO Molecular Function AutoRIF Predicted zscore
Set type: genes predicted for the term from their co-expression with genes already linked to it

Genes (199):
C15H9.4, gcy-28, hum-1, snf-6, fhip-1, Y59C2A.2, ptr-21, pes-7, itx-1, R148.3, B0546.3, nep-2, nte-1, gpdh-3, ptr-8, cand-1, ipla-2, attf-3, dcaf-1, tub-2, Y70G10A.3, crim-1, abt-2, unc-89, pde-6,
imph-1, agef-1, psme-4, sel-2, F28C1.3, rle-1, C44H9.5, pad-1, ssl-1, Y54E10A.11, pifk-1A, gck-4, R08F11.1, ketn-1, Y37E3.17, dhc-1, frm-1, ubr-1, F55F10.1, tag-77, denn-4, rabx-5, gon-1, Y54E2A.4, ctps-1,
srap-1, scpr-1, T24B8.7, mth-1, uso-1, rhgf-3, fnip-2, cdap-2, hrg-11.3, tank-1, let-805, klp-4, haf-7, daf-2, Y71G10AR.4, hir-1, abt-4, eat-6, rbc-1, ttc-7, aakb-2, gap-1, C36B1.9, vab-10, dhhc-8,
hecd-1, cogc-1, plx-1, itr-1, rde-12, C28H8.3, nxf-1, F54B3.1, dock-11, tcer-1, par-1, ace-2, sec-16A.1, vps-13A, M01F1.4, tftc-1, ptr-13, epg-5, snx-13, tsg-101, ama-1, him-4, lrp-2, daf-8, ogdh-1,
tat-5, K02F3.2, rme-8, gyf-1, Y39A1A.22, F59E12.16, eel-1, mrpl-45, larp-1, fln-1, phka-1, kcc-2, epg-3, xrn-1, akap-1, pmr-1, vps-54, dgk-4, spl-3, pqn-87, ppk-3, scyl-1, F55H12.3, ears-1, vps-50,
ZK688.5, R06F6.8, mca-3, hpo-11, glt-4, pld-1, ncr-1, B0303.11, cmtr-1, gdh-1, smg-1, vps-13D, marc-6, acly-1, dapk-1, par-4, let-765, aakg-1, Y71G12B.13, Y50D7A.8, vps-11, ipgm-1, F48E8.4, xpd-1, cebp-1,
trm-2A, nhl-2, hpo-27, Y53F4B.18, mtm-10, H03A11.2, adpr-1, phkg-1, gem-1, lst-6, kdin-1, unc-116, kcc-1, mon-2, clu-1, egl-4, sqv-6, gon-2, trpp-8, rbc-2, Y71F9B.6, alkb-8, gcn-1, Y75B8A.13, mrck-1,
Y92H12A.5, dig-1, klf-1, eat-17, egl-8, tbc-9, mma-1, pezo-1, ubr-4, wdfy-3, lpd-3, agl-1, dnbp-1, egl-10, mrp-2, tbc-14, irg-7, aco-2, hgap-2, pod-2, ints-1, chc-1, hsp-6, glna-1
